Periodic Fever, Menstrual Cycle-Dependent
Rattus norvegicus, Rat Genome Database disease ontology annotations

Identifier: DOID:9008802
Synonyms: HTR1A-RELATED CONDITION; Luteal-phase-dependent febrile episode; Luteal-phase-dependent periodic fever; Menstrual cycle-dependent febrile episode
Parent terms: is a Female Urogenital Diseases and Pregnancy Complications; is a Fever; is a Hereditary Autoinflammatory Diseases
Evidence codes: ISO sequence orthology

Genes annotated directly (1):
- Htr1a (5-hydroxytryptamine receptor 1A): ISO from OMIM; ISO from ClinVar PMID:25741868
